# Rapamycin vs Ctrl_Exp1_MEFs (Mouse) [21659605]

Organism: Mus musculus (genes given as human orthologs)
Source: Harmonizome dataset SILAC Phosphoproteomics Signatures of Differentially Phosphorylated Proteins for Drugs
Set type: drug perturbation
Association: protein-drug associations by differential phosphorylation of protein following treatment of cells with drug
Measurement: protein phosphorylation by SILAC

Increased phosphorylation (817):
TMF1, GBF1, EEF1D, UBE2O, JUND, CLIP1, SCARF2, N4BP1, CLASP1, FARP1, ARHGAP28, EZH2, NMD3, MCM6, MSL3, LSP1, SRCAP, THOC5, TRIO, ARFGAP2, IRAG1, SYAP1, OBI1, POLR2A, SLC4A1AP,
ARFGAP1, CHD9, ARFGEF2, F11R, SLC7A6OS, EDC4, RELCH, BACC1, SF3B1, NOP58, KDM3B, CDC42BPA, SMTNL2, NEDD4L, MAP3K3, MAPRE3, LINS1, CEP350, KLHDC4, PLEKHH2, PTPN14, MAP1B, CCDC6, CDC42EP1, FTSJ3,
ARHGDIB, GRAMD2B, CDYL, MAST2, GRIPAP1, ERBIN, FZR1, KIF13A, CGN, PUM1, JCAD, ARID1A, PAN2, PPP1R2, DGCR8, ADD1, DACT3, HTT, EIF4B, EEF1B2, TRIP12, BIRC6, MOV10, RPS6KA4, UTP18,
PPFIBP1, STRN4, LIG1, CDK13, PXN, WDR44, HDGFL2, ZMYND8, SIK2, OTUD5, USP15, AKT1, TMPO, NELFB, TUBA1A, LRRC59, CLDN12, DIDO1, EIF4EBP2, HJURP, SMN1, PKN2, STARD3NL, NECAP2, XRCC1,
CACTIN, CEP170, FXR1, EPS15L1, NSD2, SPECC1, TLN1, PIMREG, OSBPL3, RABL6, CHAMP1, PARD3, TBC1D12, AATF, MIER1, AMPD2, RANGAP1, SUPT6H, TSC1, USP34, HIPK1, SIN3A, DPF2, TNS3, API5,
SH3KBP1, MYH10, PACSIN3, MARK2, POU2F1, NEDD4, TPM1, SRPK1, SERBP1, NACA, ARHGAP12, TEX2, SRPRA, NFKB2, PKD2, ISCU, RBM7, HDAC1, SEC16A, MAP7D1, NCAPD2, NRBP1, SCAF1, USP36, SON,
APC, LMNA, PKN1, MYBBP1A, DCAF5, VILL, CCDC86, FNBP4, GPN1, MSRB3, AKT1S1, ESF1, PWP1, DDX54, ZC3H18, RAB11FIP1, ZFC3H1, ADD3, PNN, ZNF318, FIP1L1, ZMYM3, ILF3, DDX55, CAST,
PLCD1, HDGF, SEPTIN9, SH3BP5L, FKBP15, QSER1, NFIX, TP53BP2, IGHMBP2, MAP3K11, PRRC2C, EPS15, LLGL1, PHACTR4, PHLDB1, SLK, NCOR1, SETD1A, TMX1, AKTIP, SHROOM2, KIF7, CDR2L, IWS1, ZNHIT3,
TCF20, SCRIB, NPM1, THOC2, BOP1, USP20, WWC2, MYO18A, SAMD4A, PRRC2A, CARHSP1, HNRNPC, PRKAA1, BCLAF1, RRP9, C11orf58, MSH6, RPS3, THRAP3, MAP1A, RETREG3, EHBP1L1, PAK2, BMP2K, WDR3,
PRR12, FCHO2, SCEL, NAB2, RBMX, IRS2, MBD3, PHC3, FOXK1, TTC28, ABCC1, KANSL1, IL6ST, RIN1, GTPBP1, RACGAP1, RRN3, WRNIP1, SH3RF1, NES, RSL1D1, RPRD1B, SBNO1, FMR1, PDCD5,
ATXN2, EVL, ZC3HC1, JADE3, PLVAP, DCLRE1C, METTL16, GOLGB1, NUP98, MPHOSPH10, STUB1, UACA, MIA3, ZC3H13, CEBPZ, PARN, SORBS1, MYCBP2, CDK17, MRGBP, TGS1, NHSL3, APLF, MACF1, CTTN,
CNNM3, EPB41L2, DKC1, RANBP3, FXR2, NCAPG, NAP1L4, CTPS2, MRE11, NAV1, SYNPO, ATRX, SNX3, YEATS2, CHD8, PEA15, ABRAXAS2, ANKRD17, KIF1B, CEP55, FYTTD1, PBRM1, SLC12A6, UBA1, PRKD1,
PWP2, PEAK1, AHCTF1, TP53BP1, SLX4, PHLDB2, HUWE1, CUL4B, RRP8, PDIA6, ITPR3, PPIG, NCOR2, HNRNPU, IRF2BPL, MRTFA, KDM2A, NFIL3, NF1, TCOF1, KARS1, PAXBP1, NIBAN2, SLC16A1, FERMT2,
FAM110B, ESYT2, CAD, LEO1, CCDC88A, GATAD2A, USP9X, BNIP2, CAVIN1, CFAP97, MCM2, ATXN2L, EAPP, TSC22D4, TANGO6, HMGN1, CBX4, HNRNPD, DENND2A, CAVIN2, ITPR1, UTP14C, PACSIN2, ARHGAP31, HMGA2,
SRRM2, WWTR1, RB1CC1, HTATSF1, OTUD4, DPYSL2, HAUS6, PDLIM4, PPL, OTUD7B, VIM, TRAM1, SPOUT1, IPO5, RTN4, PABIR1, CD2AP, NR2F6, STARD13, RPLP2, MDN1, DCP1A, AARSD1, MAK16, LMNB1,
CHD2, TWF1, SF3B2, PHF10, ETV6, CMTR1, SRSF2, AJUBA, SRSF6, MCM3, DCAF8, LIMD1, SFR1, TFIP11, KDM5A, NOL8, PHF14, BOD1L1, RETREG2, MAP4, TFEB, MET, ZMYM2, ALS2, FAN1,
PPP1R13L, BYSL, ITPRID2, TJP2, DTL, ACBD5, SYDE1, KRI1, RPLP0, AKAP8, FAM234B, STXBP5, KIF23, PRKG1, PTK2, RRAGC, XRCC6, EHD2, RRM2, FRMD4B, ALKBH1, TINF2, CDH3, DLGAP4, PRPF3,
CCDC43, DBNL, LUZP1, MDC1, R3HDM2, CNOT12, SFSWAP, C9orf78, RBM28, CUX1, PGRMC2, DYNC1LI1, MB21D2, PRRC2B, ERCC6L, SEPTIN4, PTPN12, LEMD3, DEK, LCMT1, BORCS6, RANBP1, NOL7, C17orf75, CHD4,
HMGA1, RESF1, ATF7IP, RAB11FIP5, TRIM28, EIF4EBP1, ZYX, TBC1D25, TPR, MYRF, SIPA1L1, RBM33, SRGAP3, MLF2, GIT1, PDLIM7, MARCKSL1, PCBP1, DDX41, FNBP1L, PRPF40A, WAPL, SSR1, SPTBN1, PRKAR2A,
DDX27, NFIC, MAP3K7, MCM10, PFKL, VPS35, PCNT, CHORDC1, NAP1L1, CDK16, TBC1D1, CTNND1, ZRANB2, IRF2BP2, SNX17, DDIT3, PSMD4, RIPOR1, EXOC1, NDRG1, NEK1, ABCF1, PALLD, PPP1R12C, BAZ1A,
ACIN1, LRRFIP1, SETD2, HSPA12B, OSBP, PLXDC2, CIRSR, CNOT4, BLTP3A, EIF5B, BCLAF3, CGNL1, ZC3HAV1, TPD52L2, MKRN2, STK4, RPLP1, GAS2L1, DBN1, RBMX2, NEXN, TBC1D10B, NUFIP2, MATR3, BIN1,
GLI3, POGZ, SCAF11, ARHGEF17, COBLL1, NHERF1, HIRIP3, SEC31A, SACK1H, NIBAN1, MYC, SMARCC1, TNS1, TOP2A, NUP133, GNL3, EPHB2, MYL12B, OGA, CRKL, SMARCA4, ASPSCR1, TACC2, ANKK1, PPP2R5D,
RPS6KB1, MAP1S, BZW2, GEN1, SHROOM3, NOLC1, CFL1, LIMCH1, NDRG2, BAG3, AKAP12, DIS3, NUP153, PLEKHG3, FAM117B, ZC3H4, EHBP1, ARHGEF6, GIGYF2, PRKCI, MEAF6, SUGP1, LRRC47, ARHGAP18, SVIL,
INTS10, TRA2A, LACTB2, AEBP2, CCNL1, RERE, PCM1, ANLN, EIF5, CALD1, GAB1, KAT7, RIOK1, UNC119, RFC1, GRK6, MYH9, SUN2, TRIM56, MICALL1, IGF2BP2, CAMK2D, CAAP1, INCENP, UBXN7,
PLEC, RIPK2, ITSN2, PLCL1, FOSL2, PRKACA, KIF20B, STRN3, NFIB, YBX3, SSRP1, NAA38, EIF2S2, NPM3, CAMK2G, PLEKHG5, PTGES3, LSR, USO1, SEPTIN2, SAP30, CBX5, DDX51, CCAR2, PSIP1,
PDAP1, STRN, LMO7, AGO2, AFDN, TOP2B, DYNC1LI2, RBMS2, PRPF38A, SRPK2, ZBTB21, ARHGEF2, NUCLEOLIN, SNTB2, NEMF, ARHGEF5, TJP1, TRAPPC12, KIAA1328, RANBP10, CASP3, PHF3, ZNF687, ZFX, C1orf198,
MFAP1, LIN37, TUBA1B, ATG2B, ZNF830, GATAD2B, BAZ1B, PAK4, FN1, SMARCA5, FOXK2, CASC3, CIC, PTPN21, NCK1, EPS8, PPP1R12A, H1-2, SF1, UIMC1, ARFGAP3, CDC42EP4, CAVIN3, SETD6, SLC35H1,
MTUS1, FLNC, GRB10, ZWINT, NCOA3, HNRNPUL2, DES, DNAJC21, TNS2, PDS5B, CTNNA1, CBY1, SENP3, SPAG9, ARHGAP5, EED, CR1L, ZFAND5, EMG1, CSTF3, ATE1, WDR70, UBAP2L, IQSEC1, CD34,
NOC2L, VCL, PGRMC1, MAP2K2, NUCKS1, SRP72, MAP2, G3BP1, TBC1D2B, CAMSAP2, ATF2, DOCK7, PPAN, CDK11B, NISCH, SPECC1L, LSM14A, TMEM230, RBM15, MARCKS, PRPF6, SRSF7, BRD3, JPT1, NT5C2,
EPB41L1, TOE1, MAP4K4, GTF2F1, EBAG9, PDHA1, NUP160, HDAC2, EP400, HSPB1, PDLIM5, SRRM1, MIDEAS, FBXO38, ARMC10, AAK1, KLC1, NCK2, NOP56, CTPS1, FMNL3, RNF34, KANSL2, NIPBL, LRRFIP2,
ABLIM1, ZDHHC8, OGFR, SLC1A4, RABEP1, RIC8A, ABL2, WNK1, STK10, CDC42EP2, OSBPL8, EIF3G, EPN2, GTF2I, EIF3B, RNF220, CLNS1A, RBBP6, OSBPL11, ESPL1, LARP7, PPIL4, DDX24, EIF3C, MRTFB,
BRWD1, PINX1, SLTM, HNRNPK, LRCH3, SPATS2, CASK, AVEN, DNMT1, GOLGA5, RIF1, BAG6, DENND4C, AP3D1, USP10, GIT2, MAPK1, CERT1, DNM2, TGFB1I1, LARP1, KLF3, RANBP2, TBC1D4, SYNE2,
ARHGAP21, TFAP4, TSLIG2, SMARCAD1, SLC45A4, EIF4G1, AHNAK, AFAP1, SMG6, AP2A1, SLC4A10, LIN9, PJA1, SAMHD1, MAP3K4, CDC23, MPDZ

Decreased phosphorylation (70):
- BRF2 (BRF2 general transcription factor IIIB subunit)
- MTRES1 (mitochondrial transcription rescue factor 1)
- PSAT1 (phosphoserine aminotransferase 1)
- DTNBP1 (dystrobrevin binding protein 1)
- NUCB1 (nucleobindin 1)
- NACC1 (nucleus accumbens associated 1)
- LDHD (lactate dehydrogenase D)
- DTD1 (D-aminoacyl-tRNA deacylase 1)
- PEG3 (paternally expressed 3)
- SLC24A3 (solute carrier family 24 member 3)
- KRT19 (keratin 19)
- BORA (BORA aurora kinase A activator)
- TFE3 (transcription factor binding to IGHM enhancer 3)
- ARPP19 (cAMP regulated phosphoprotein 19)
- PIP5K1A (phosphatidylinositol-4-phosphate 5-kinase type 1 alpha)
- ARHGEF40 (Rho guanine nucleotide exchange factor 40)
- MAST4 (microtubule associated serine/threonine kinase family member 4)
- C8orf33 (chromosome 8 open reading frame 33)
- ETL4 (epilepsy, occipitotemporal lobe, and migraine with aura)
- GPR39 (G protein-coupled receptor 39)
- TECPR2 (tectonin beta-propeller repeat containing 2)
- AFAP1L2 (actin filament associated protein 1 like 2)
- NKAPL (NFKB activating protein like)
- DZIP1L (DAZ interacting zinc finger protein 1 like)
- CCDC102A (coiled-coil domain containing 102A)
- BNIP3 (BCL2 interacting protein 3)
- ZNF395 (zinc finger protein 395)
- ARF4 (ARF GTPase 4)
- SNX24 (sorting nexin 24)
- AP1M1 (adaptor related protein complex 1 subunit mu 1)
- HELLS (helicase, lymphoid specific)
- CNTNAP3 (contactin associated protein family member 3)
- FILIP1L (filamin A interacting protein 1 like)
- RAB1A (RAB1A, member RAS oncogene family)
- PUS7 (pseudouridine synthase 7)
- ZBTB35 (zinc finger and BTB domain containing 35)
- AHNAK2 (AHNAK nucleoprotein 2)
- EPYC (epiphycan)
- RAB14 (RAB14, member RAS oncogene family)
- SNX30 (sorting nexin family member 30)
- PDZD2 (PDZ domain containing 2)
- DTNB (dystrobrevin beta)
- RFTN2 (raftlin family member 2)
- SLC44A2 (solute carrier family 44 member 2 (CTL2 blood group))
- LAMTOR1 (late endosomal/lysosomal adaptor, MAPK and MTOR activator 1)
- SLC4A4 (solute carrier family 4 member 4)
- CCDC85C (coiled-coil domain containing 85C)
- ZNF516 (zinc finger protein 516)
- PIGQ (phosphatidylinositol glycan anchor biosynthesis class Q)
- IGDCC4 (immunoglobulin superfamily DCC subclass member 4)
- PVR (PVR cell adhesion molecule)
- REEP1 (receptor accessory protein 1)
- SMPD3 (sphingomyelin phosphodiesterase 3)
- CNBP (CCHC-type zinc finger nucleic acid binding protein)
- KDM4B (lysine demethylase 4B)
- FAM13C (family with sequence similarity 13 member C)
- MPP2 (MAGUK p55 scaffold protein 2)
- NEUROD1 (neuronal differentiation 1)
- MAP3K1 (mitogen-activated protein kinase kinase kinase 1)
- LIME1 (Lck interacting transmembrane adaptor 1)
- DENND1B (DENN domain containing 1B)
- MAP4K5 (mitogen-activated protein kinase kinase kinase kinase 5)
- PWWP3B (PWWP domain containing 3B)
- H2BC11 (H2B clustered histone 11)
- PARD6B (par-6 family cell polarity regulator beta)
- FAM171A1 (family with sequence similarity 171 member A1)
- UNK (unk zinc finger)
- RARG (retinoic acid receptor gamma)
- FSAF1 (40S small subunit processome assembly factor 1)
- PLEKHM1 (pleckstrin homology and RUN domain containing M1)

Study: PMID:21659605
